# Cutaneous anaphylaxis

Organism: Homo sapiens
Source: DisGeNET, all sources
Class: Disease or Syndrome

Score below 0.1, mostly text-mined (12):
ARF1, RHOA, CD151, FCER1A, IGHE, IL3, HDAC3, CXCL13, OGA, CHIC2, EFHD2, MILR1

UMLS: C0274306
